# kinase activity

Organism: Candidozyma auris
Source: Gene Ontology annotations
Aspect: molecular function
Evidence codes: IEA electronic annotation

Catalysis of the transfer of a phosphate group, usually from ATP, to a substrate molecule.

Genes annotated directly: enables, IEA (28):
- B9J08_001455
- CJI97_005171
- B9J08_001715
- B9J08_001003
- CJI97_001446
- B9J08_001138
- B9J08_000324
- B9J08_003943
- B9J08_000474
- B9J08_003665
- B9J08_003728
- B9J08_004380
- B9J08_000994
- B9J08_005578
- B9J08_002662
- B9J08_001160
- MEC1 (protein kinase MEC1)
- B9J08_003090
- B9J08_001075
- B9J08_002400
- CJI97_005572
- B9J08_003765
- B9J08_005489
- CJI97_003802
- CJI97_005606
- CJI97_002376
- B9J08_004124
- B9J08_005086

Further genes annotated to more specific terms (256):
B9J08_000026, B9J08_000028, B9J08_000055, B9J08_000103, B9J08_000114, B9J08_000171, B9J08_000248, B9J08_000285, B9J08_000288, B9J08_000291, B9J08_000340, B9J08_000432, B9J08_000458, B9J08_000508, B9J08_000524, B9J08_000549, B9J08_000552, B9J08_000596, B9J08_000689, B9J08_000729, B9J08_000735, B9J08_000753, B9J08_000822, B9J08_000881, B9J08_000954,
B9J08_000984, B9J08_001131, B9J08_001297, B9J08_001344, B9J08_001345, B9J08_001348, B9J08_001493, B9J08_001611, B9J08_001619, B9J08_001726, B9J08_001824, B9J08_001827, B9J08_001911, B9J08_001959, B9J08_002053, B9J08_002060, B9J08_002150, B9J08_002181, B9J08_002358, B9J08_002445, B9J08_002487, B9J08_002496, B9J08_002497, B9J08_002544, B9J08_002566,
B9J08_002611, B9J08_002634, B9J08_002792, B9J08_002829, B9J08_002896, B9J08_002940, B9J08_002993, B9J08_003132, B9J08_003324, B9J08_003355, B9J08_003356, B9J08_003376, B9J08_003441, B9J08_003453, B9J08_003604, B9J08_003726, B9J08_003732, B9J08_003735, B9J08_003736, B9J08_003764, B9J08_003792, B9J08_003817, B9J08_003822, B9J08_004028, B9J08_004029,
B9J08_004116, B9J08_004142, B9J08_004227, B9J08_004340, B9J08_004369, B9J08_004406, B9J08_004522, B9J08_004639, B9J08_004652, B9J08_004675, B9J08_004748, B9J08_004923, B9J08_004977, B9J08_005003, B9J08_005013, B9J08_005073, B9J08_005216, B9J08_005226, B9J08_005249, B9J08_005280, B9J08_005300, B9J08_005330, B9J08_005331, B9J08_005378, B9J08_005396,
B9J08_005412, B9J08_005433, B9J08_005499, B9J08_005567, CJI97_000033, CJI97_000035, CJI97_000108, CJI97_000119, CJI97_000173, CJI97_000249, CJI97_000286, CJI97_000289, CJI97_000291, CJI97_000292, CJI97_000324, CJI97_000340, CJI97_000432, CJI97_000458, CJI97_000509, CJI97_000526, CJI97_000551, CJI97_000554, CJI97_000598, CJI97_000730, CJI97_000736,
CJI97_000754, CJI97_000818, CJI97_000827, CJI97_000834, CJI97_000840, CJI97_000899, CJI97_000973, CJI97_001003, CJI97_001111, CJI97_001157, CJI97_001200, CJI97_001230, CJI97_001236, CJI97_001256, CJI97_001259, CJI97_001260, CJI97_001368, CJI97_001401, CJI97_001475, CJI97_001531, CJI97_001548, CJI97_001631, CJI97_001691, CJI97_001699, CJI97_001846,
CJI97_001944, CJI97_001989, CJI97_002030, CJI97_002039, CJI97_002040, CJI97_002041, CJI97_002089, CJI97_002144, CJI97_002244, CJI97_002251, CJI97_002316, CJI97_002387, CJI97_002485, CJI97_002488, CJI97_002521, CJI97_002572, CJI97_002636, CJI97_002665, CJI97_002687, CJI97_002715, CJI97_002734, CJI97_002843, CJI97_002847, CJI97_002884, CJI97_002905,
CJI97_002952, CJI97_002964, CJI97_002970, CJI97_002999, CJI97_003013, CJI97_003018, CJI97_003048, CJI97_003064, CJI97_003066, CJI97_003163, CJI97_003186, CJI97_003204, CJI97_003292, CJI97_003356, CJI97_003430, CJI97_003431, CJI97_003451, CJI97_003499, CJI97_003515, CJI97_003527, CJI97_003677, CJI97_003740, CJI97_003800, CJI97_003806, CJI97_003809,
CJI97_003810, CJI97_003836, CJI97_003864, CJI97_003895, CJI97_003902, CJI97_003994, CJI97_003995, CJI97_003996, CJI97_004079, CJI97_004101, CJI97_004179, CJI97_004187, CJI97_004205, CJI97_004350, CJI97_004371, CJI97_004399, CJI97_004403, CJI97_004432, CJI97_004443, CJI97_004586, CJI97_004667, CJI97_004704, CJI97_004777, CJI97_004800, CJI97_004813,
CJI97_004930, CJI97_004971, CJI97_005007, CJI97_005012, CJI97_005060, CJI97_005086, CJI97_005096, CJI97_005158, CJI97_005298, CJI97_005311, CJI97_005331, CJI97_005364, CJI97_005384, CJI97_005413, CJI97_005414, CJI97_005461, CJI97_005464, CJI97_005479, CJI97_005495, CJI97_005516, CJI97_005581, CJI97_005617, CJI97_005632, CJI97_005640, CJI97_005641,
ELM1, HRR25, MKC1, RAD53, TPK1, TPK2

Identifier: GO:0016301
Synonyms: phosphokinase activity
Parent terms: is a transferase activity, transferring phosphorus-containing groups
Child terms with annotated genes: lipid kinase activity (5); NAD+ kinase activity (3); acetylglutamate kinase activity (1); adenylylsulfate kinase activity (1); dephospho-CoA kinase activity (2); glycerol kinase activity (1); glycerone kinase activity (1); hydroxyethylthiazole kinase activity (1); mevalonate kinase activity (1); pantothenate kinase activity (1); phosphoglycerate kinase activity (1); protein kinase activity (201); pyridoxal kinase activity (4); riboflavin kinase activity (1); phosphomethylpyrimidine kinase activity (1); carbohydrate kinase activity (13); amino acid kinase activity (4); nucleobase-containing compound kinase activity (17); inositol phosphate kinase activity (3)
